Organism: Homo sapiens
Source: Harmonizome dataset DISEASES Text-mining Gene-Disease Association Evidence Scores
Set type: disease
Association: gene-disease associations from automated text-mining of biomedical literature
Measurement: association by text-mining

Genes (363):
SERPING1 KNG1 ACE C1S CA8 ACVRL1 F12 KLKB1 FCER1A ITPKC HRH1 CRP ALB C1R C5AR1 SERPINA4 CD79A ENG CD4 CD63 SOX18 XPNPEP2 TNF IL2 MPO
SERPINB1 BAK1 PRTN3 TAC1 MS4A2 TPT1 ATM MEFV IL1RN ADA2 NLRP3 RNASE3 IL6 PTGS1 ICAM1 SELE PLAT PTCRA FOXH1 MME S100A12 PFDN4 ITGAE BDKRB2 CPN1
FOXP3 C4A HNMT PFN4 F2 F3 CENPB SELP ELANE SERPINC1 PRCP IL1B PFN1 SELL PFN2 FCGR2A TNFRSF1B NPS LTC4S IL4 PTGS2 F11 IL5 F8 SMAD4
IL31 VCAM1 TGFB1 COL24A1 HERC1 CYSLTR2 CR1 CYSLTR1 CYCS VIT CSN1S1 C1QBP MRGPRX2 PELI1 GOT1 CD69 MMP9 CSF2 GOT2 VWA7 ITGAL SYK OR3A2 OR10J5 CNPY4
ITGAM DPP4 PCLAF LYZ IL10 FCGR2B BLK SERPINF2 CCL17 MASP2 VEGFA HRH2 C3 PLG PTGDS IL18 CCL2 CMA1 CMC1 HLA-C KRT1 CD86 PINX1 CEP68 CD209
MLN SNX24 VWF CD40 IL1A MED28 MOSPD3 IL2RA CD40LG CD19 AFP PLCG2 TG NLRP14 CCL3L1 SELPLG GDF2 KRTAP10-9 TLR2 REN POMC HSPD1 CD5 FCGR1A TPM1
S100A9 FCER2 CXCL8 PORCN ALOX5 CCR2 LAT BDKRB1 RLBP1 PIGA EPN3 PPP1R14C MRE11 BMPR2 TPPP2 NCF4 RAX2 PDCL TRAFD1 IGHM FAM111B NRG1 MASP1 HSF4 ATP12A
ATP4A CFP IFNA1 ICAM3 CENPS HSPG2 INS NAALADL2 FBXL7 FLNA HBE1 F7 C2 RIMS1 S100Z CX3CR1 CCR3 INPPL1 TLR4 PRF1 TGFBR2 LNX1 CCL21 ABI3BP TSPO
TBXA2R SOD2 ACRV1 PDC DOCK6 CFB ARAP3 IFNA2 ALPG ALPP ALPL HLA-DOB SULT4A1 CPOX CD180 IL3 CCR7 NCAM1 RFXANK FTL FTH1 IGHE INPP5D PF4 CD46
FAM167A F9 RAB4B HDC KCNN2 MIF BAG6 NOD1 MMP3 TLR9 INA SART1 GZMB ADM HLA-B EPX CFI CD68 LCK HERC3 TBX21 KCNK6 CCR5 SERPINA1 HLA-DRB1
POLR3G TIMP1 APP TRPM8 ZFHX3 SCP2 AGER CSMD3 GGT1 F5 BICC1 TSLP CXCL10 NGF EEF1B2 RDH11 ADAT3 PLA2G1B EDC3 DSG3 TPO FBLL1 MVK AADACL3 LSM4
PPBP CMAHP RPS8 CAMK2D FIP1L1 RETN IFNB1 THBD RNASE2 ALK TNNI3 CAT NLRP12 RHO CCL5 BMPR1A PGD HBA2 TNFRSF1A BATF3 PVALB SH2D1A CLEC5A SCD5 IL15
NDP ITGA4 SMTN CARS1 AHSG MYD88 CDK5RAP3 SLC35B2 CCL22 RNF168 NEUROD1 SUOX CD47 PGM1 PGAP3 SALL1 CD34 LALBA IGHV3-9 DPT DYNC1I2 HLA-DRB3 SSRP1 RLN3 LIG4
HLA-A NOS3 IL21R ITIH4 GATA3 POLK CTLA4 SNRPD2 ABHD16A TRIM21 ACVR2A CDH5 ELK4 CTSG VPS9D1 GLYATL1 SLC22A8 GRIN3A APOA1 ELP2 HSP90AA1 MBL2 VEGFD NFAT5 ADORA3
APOH S100A13 FCGR1BP CD80 COPB2 VIP CARD17P TCTA ARAP2 MT1H ACKR3 SRSF1 EHF

Gene list: vascular skin disease
